Organism: Drosophila melanogaster
Source: GTRD 18.06
Method: at least one ChIP-seq meta-cluster of the factor in the promoter, -1000 to +100 bp from the transcription start site

Bound genes (17):
CG32243, lncRNA:CR42794, CG5541, mir-9378, Kap-alpha3, CG32767, jp, eIF2Bbeta, Son, rdgC, Acsf2, Mad, CG11357, InR, CG32115, cpo, Ugalt

Factor: CG15011 (uncharacterized protein)
